Set: GSK3B
Organism: Homo sapiens
Source: Enrichr library KEA 2015
Set type: substrates of a kinase
Resource: http://amp.pharm.mssm.edu/Enrichr

Genes (527):
RTN4, CBFA2T2, CIC, SNAI2, SEPTIN5, CDK11A, NR1D1, SART1, CHAF1B, JPH1, BICD2, GYS1, CHD3, NCF1, HSPB8, NELFA, CUX1, IKBKG, RNPS1, RELA, SFPQ, ZBED3, MN1, ZYX, USP19,
HNRNPD, YLPM1, SCML2, SGK1, PCLO, DDIT3, KCNB1, HELB, NCOR2, CEBPE, NPM1, CCNE1, ADRA2A, NCOR1, NOL3, CHEK1, IER3, DPYSL2, NIFK, RUNX1, DPYSL3, NFIC, MYC, PAX3, MAP3K11,
APC, BAZ2A, FOXO1, UBE2A, MSH6, PPFIA3, LEF1, RPS6KA4, TJP1, TOP2A, CLMN, SPAG5, EIF4ENIF1, CEP43, CAMK2D, ZMYM2, MYCL, SLC20A1, CXADR, OPRD1, SUFU, SRSF5, PALM, PAK6, SRSF2,
CANX, SLC4A10, IL16, CACNB4, NFKB2, AAK1, ZNF335, CHTF18, TP53BP1, SOX11, NFIA, DMTN, NDEL1, PPP1R16B, DAB1, ESRRA, SMAD4, TPX2, PCDH7, SNCAIP, PDS5B, KLC2, PRKAR1B, JUNB, FBXO4,
MCM2, UBA1, GTF2IRD1, CACNA1E, ADD1, GFPT1, USP24, WTAP, PPFIA1, DNM1, SMAD2, CCND2, LMO7, MYCN, ETS1, RAPH1, SON, KMT2A, LRRFIP1, IRS1, CLASP2, CRY2, TERF2, BRD2, EPB41L1,
LMNB1, HNRNPH2, KHDRBS1, KDM5A, DAXX, COBL, PNISR, TAF3, GJB1, FADD, DOCK7, E2F1, KIF1B, TRA2B, TCF3, CDK13, BIN1, CTNND1, EPS15L1, ARHGEF12, AKAP1, SIRT1, PAXBP1, KCNMA1, BAG3,
PSEN1, HDAC6, TPD52L2, BRCA1, SEC24B, SYNPO, NEUROG2, BCL2, SPIB, FOSL2, STMN1, CCND3, EPN1, CHRM2, MOBP, ARID4B, CLOCK, COPA, UBTF, UBR1, TLK2, TERF2IP, SQSTM1, ANLN, RPS6KA3,
CTNNA2, TAF2, HELZ, DLGAP1, USF2, SRC, RRBP1, NOL4L, EMSY, SNW1, ARID1A, CCND1, IRF2BPL, DLGAP2, PCIF1, H1-5, CTNNB1, RAP1GAP, MYOCD, ISL2, KCNAB2, CTTN, NACC1, SNRNP70, NUCLEOLIN,
MYB, ARHGAP12, YBX3, FOXM1, BCR, PRP4K, PCYT1A, CASP9, DYNC1LI1, PCYT1B, STAT5B, DUT, ESR1, NFATC3, SMAD1, BCL2L1, ADD3, ADAM17, MAP4K4, HMGA1, PSMA5, CEBPA, GTF3C1, MNX1, PAK1IP1,
GABBR1, LIFR, SRRM2, PDE4B, TACC3, BCL7C, KCTD15, FUBP1, FNBP4, POFUT4, GSK3B, HNRNPF, PCDH1, SGTA, PRICKLE3, CHD4, CACNG2, MAP1B, CDC25A, MITF, AFDN, PPIG, NOTCH2, VHL, APP,
SNAI1, HTR1B, ATXN7, GJC2, NSUN5, GBF1, MAP1A, BLM, FLNA, SRRT, SYN3, ACLY, RANBP2, DNM1L, SLCO4A1, CDC27, ABLIM2, AXIN1, GLCCI1, PTTG1, CIITA, KDM6A, CASKIN1, CDC25B, ID2,
CDH1, SRSF7, RPAP1, EXO1, BORA, CLASRP, MARCKS, PRKAR2A, UNC13B, RBM38, NFE2L1, POP1, CUL3, EIF2B5, SUGP2, MDM2, PRKCE, AMPH, SNPH, STX7, GJA1, MKI67, SOS1, PDLIM4, CDX2,
ODF2, ITSN1, ERCC5, GRSF1, CNOT12, MAP4, DDX42, MAP2K1, CCDC6, PPARG, GIGYF2, PDX1, KAT5, THOC2, PPP1CA, PHF12, TLE3, RBL1, AURKA, PHC3, PAK1, RNMT, CBLC, MAPK4, KDM2B,
RCAN1, STAT1, RPA2, GPHN, GTSE1, CEBPB, PAPOLG, RPS3, BMAL1, PTEN, ABL1, RBL2, ADD2, CABYR, ARHGAP31, CDKN1A, NEFM, PPP1R2, BAX, TCOF1, RARA, SCAF4, DEAF1, TJP2, GRM5,
AFF1, AHNAK, MUC1, MARK2, MAPK8, ATN1, STMN2, SF1, TCF20, GRK2, STUB1, NUDT11, DCX, SPEN, BCL2L11, KRT8, SYN1, LMNA, RBM14, SMARCC2, CREB1, RPS6KB1, GOLGA2, POGZ, PPP1R1B,
TCEAL1, PLEC, ASXL2, RAD18, MAPKAPK2, MED14, DAB2, ELK3, DROSHA, NCOA1, GCM1, HSF1, SREBF1, REXO1, BICD1, HOMEZ, NR5A1, HDLBP, ZHX1, ELK1, JUN, NEUROD1, MKNK2, FLII, CDC6,
RASSF1, DIDO1, RBMX, NACA, ZNF217, GTF2F1, ZBTB21, KLF5, TNKS, STAT3, HDAC4, RREB1, COIL, CTR9, ZMYM3, PITPNM1, CALD1, CAMK2G, LRP6, CTNND2, PPP1R1A, MYLK, UBE2E3, ABCB9, PPP4R2,
PPARGC1A, ARHGEF6, API5, JUND, LPCAT1, ADRB2, SMC4, AKAP8L, ZFPM1, MAPT, NCAM1, LAT, PHLPP1, TP53, FRAT1, SPTBN1, SMARCAD1, POLR2A, BSN, DCLK1, HNRNPDL, ARHGEF2, ANK2, TESK1, ORC1,
IFI16, NUP214, RB1, ANAPC1, PLA2G4A, USP20, SORBS1, BCLAF1, EIF4B, MEF2A, TAF6, BCL2L12, MAP1S, ATXN3, MCL1, SMARCC1, ANAPC2, RBBP6, ANK1, SNTA1, SYAP1, LIPE, RXRA, CREM, TAL2,
OTUD7B, TRERF1, RIMS1, BPTF, PTPN7, LBR, IRS2, SNAPC4, ZFP36, NCOA3, MAPK8IP1, BCAM, NEFH, CDKN1B, WDFY1, RPS6KA1, EIF4EBP1, NFE2L2, CSTF2T, THRAP3, SIN3A, MAP2, EIF3B, PAK5, UNG,
BRD3, SLC9A1, MYBL2, WRNIP1, ADCY6, NFATC2, PSMD1, REST, DES, RELB, SFSWAP, CHEK2, PLCB1, SRRM1, PRKAB1, NFRKB, PRRC2A, NR3C1, ZMYND8, BUB3, BCL9, NFKB1, NMT1, CNOT4, GRB10,
CRKL, SAFB2
